PMC3046427__F2
Homo sapiens, Harmonizome dataset PFOCR Pathway Figure Associations 2023

Beta-Catenin is at the hub of multiple signaling pathways (Pathway Figure Optical Character Recognition, )

Study: PMC3046427
Link: https://pfocr.wikipathways.org/figures/PMC3046427__F2.html
Set type: pathway

Genes (18):
- APC (APC regulator of Wnt signaling pathway)
- AXIN2 (axin 2)
- EGFR (epidermal growth factor receptor)
- ERBB2 (erb-b2 receptor tyrosine kinase 2)
- EZH2 (enhancer of zeste 2 polycomb repressive complex 2 subunit)
- FER (FER tyrosine kinase)
- GSK3B (glycogen synthase kinase 3 beta)
- ILK (integrin linked kinase)
- LRP5 (LDL receptor related protein 5)
- LRP6 (LDL receptor related protein 6)
- NLK (nemo like kinase)
- PIN1 (peptidylprolyl cis/trans isomerase, NIMA-interacting 1)
- PYGO2 (pygopus family PHD finger 2)
- SIAH1 (siah E3 ubiquitin protein ligase 1)
- SKP1 (S-phase kinase associated protein 1)
- SOX17 (SRY-box transcription factor 17)
- SRC (SRC proto-oncogene, non-receptor tyrosine kinase)
- TYR (tyrosinase)
